Factor: INO80 (INO80 complex ATPase subunit)
Organism: Homo sapiens
Source: GTRD 20.06 (part 3 of 4)
Method: at least one ChIP-seq meta-cluster of the factor in the promoter, -1000 to +100 bp from the transcription start site

Bound genes, continued:
GULP1, GUSB, GVQW3, GXYLT2, GYPA, H1-9P, H2AC12, H2AC17, H2AC21, H2AC25, H2AC6, H2AC7, H2AJ, H2AZ2, H2AZ2-DT, H2BC15, H2BC17, H2BC21, H2BC26, H2BC4, H3-3A, H3C12, H3C6, H3P11, H4C1,
H4C16, H4C8, HABP2, HABP4, HACD2, HACE1, HACL1, HACL2, HADH, HADHA, HADHB, HAGH, HAMP, HAND2-AS1, HAO1, HAPLN1, HAPSTR1, HARBI1, HARS1, HARS2, HASPIN, HAUS4, HAVCR2, HBP1, HCFC1,
HCFC2, HCG11, HCG18, HCG20, HCG27, HCG9, HCLS1, HCST, HDAC1, HDAC10, HDAC11, HDAC11-AS1, HDAC3, HDAC4, HDAC4-AS1, HDAC6, HDAC7, HDAC9, HDDC2, HDGF, HDGFL2, HDLBP, HEATR5A, HEATR5A-DT, HEBP1,
HECTD1, HECTD2, HECTD3, HECTD4, HECW1-IT1, HEG1, HELB, HEMK1, HEPACAM, HERC3, HERC4, HERC6, HES3, HES4, HES5, HES7, HEXA, HEXA-AS1, HEXIM1, HEXIM2, HEXIM2-AS2, HGD, HGFAC, HGH1, HGS,
HHATL, HHEX, HHIPL2, HIBCH, HIF1A, HIF1AN, HIGD2A, HIGD2B, HIKESHI, HINFP, HIP1, HIP1R, HIPK1, HIPK1-AS1, HIPK3, HIRA, HIRIP3, HIST1H3B, HIST2H2BB, HIVEP3, HJURP, HJV, HK1, HK2, HK2-DT,
HK3, HLA-C, HLA-DMA, HLA-K, HLA-Z, HLF, HM13, HMBOX1, HMBS, HMG20A, HMG20B, HMGA1, HMGA2, HMGB1, HMGB1P35, HMGB2, HMGCR, HMGXB3, HMGXB4, HMOX1, HNF4A-AS1, HNMT, HNRNPA0, HNRNPA1, HNRNPA2B1,
HNRNPA3, HNRNPAB, HNRNPC, HNRNPDL, HNRNPF, HNRNPH1, HNRNPH2, HNRNPH3, HNRNPK, HNRNPL, HNRNPLL, HNRNPM, HNRNPR, HNRNPU, HNRNPUL1, HNRNPUL2, HNRNPUL2-BSCL2, HOGA1, HOMER1, HOMER2, HOMEZ, HOOK3, HOTAIRM1, HOXA-AS3, HOXA1,
HOXA10, HOXA5, HOXA7, HOXB-AS1, HOXB2, HOXB3, HOXB6, HOXB7, HOXB8, HOXC-AS1, HOXC-AS2, HOXC10, HOXC12, HOXC4, HOXC9, HOXD3, HOXD9, HP, HPCAL1, HPN, HPS1, HPS6, HPSE2, HPX, HRCT1,
HRH1, HS1BP3-IT1, HS2ST1, HS6ST1, hsa-mir-1253, HSD11B1-AS1, HSD11B1L, HSD11B2, HSD17B1, HSD17B1-AS1, HSD17B12, HSD17B2, HSD17B4, HSD17B6, HSP90AA1, HSP90AB1, HSPA1B, HSPA4, HSPA5-DT, HSPA8, HSPA9, HSPBP1, HSPD1, HSPE1, HSPE1-MOB4,
HSPG2, HSPH1, HTATIP2, HTD2, HTR3D, HTR6, HTR7P1, HTT, HUS1, HUWE1, HYAL3, HYCC2, HYI, HYKK, HYMAI, HYOU1, IAH1, IARS1, IBA57, IBA57-DT, IBTK, ICA1, ICAM1, ICAM2, ICAM3,
ICE2, ID3, IDH1, IDH3B, IDH3G, IDI1, IDI2-AS1, IDNK, IDUA, IER2, IER3, IFFO2, IFI16, IFI27L1, IFI6, IFITM1, IFITM10, IFITM9P, IFNA14, IFNAR2, IFNB1, IFNWP18, IFRD1, IFT122, IFT140,
IFT38, IFT52, IFT56, IFT74, IFT74-AS1, IFT80, IGDCC4, IGF1R, IGF2BP1, IGF2BP2-AS1, IGFBP3, IGFBP6, IGFL2, IGHJ3P, IGHJ6, IGHMBP2, IGHV3-22, IGHV3-25, IGHV3-38, IGHV3-48, IGHV5-78, IGHVIII-13-1, IGHVIII-26-1, IGHVIII-82, IGKC,
IGKV2-4, IGKV2D-40, IGLV3-10, IGLV3-21, IGLVIV-65, IGSF8, IK, IKBKE-AS1, IKZF2, IKZF3, IKZF4, IL10RA, IL12A, IL12B, IL12RB1, IL12RB2, IL13RA1, IL15, IL15RA, IL16, IL17B, IL17D, IL17RA, IL17RB, IL17REL,
IL1R1, IL1R2, IL1RAP, IL21R, IL23A, IL27RA, IL36G, IL36R, IL40, IL4R, IL6R, IL6ST, IL6ST-DT, IL7, IL9R, ILDR2, ILF2, ILF3, ILF3-DT, ILK, ILKAP, ILRUN, IMMP1L, IMMT, IMP3,
IMP4, IMPA1, IMPA2, IMPACT, INAFM1, INAFM2, INAVA, ING1, ING2, ING2-DT, ING3, ING5, INHBA, INIP, INKA2, INMT, INMT-MINDY4, INO80, INO80B, INO80B-WBP1, INO80D, INO80E, INPP1, INPP4B, INPP5A,
INPP5K, INS, INSIG1, INSL4, INTS10, INTS12, INTS13, INTS2, INTS3, INTS4, INTS5, INTS6, INTS6-AS1, INTS6L-AS1, INTS6P1, INTS7, INTS8, INTS9, INTU, INVS, IP6K2, IPCEF1, IPO11, IPO13, IPO4,
IPO5, IPO8, IPO9, IPO9-AS1, IPPK, IQCE, IQCF4P, IQCH-AS1, IQCK, IQCK-AS1, IQGAP2, IRAG2, IRAK1BP1, IRF2, IRF2-DT, IRF2BP1, IRF2BP2, IRF3, IRF4, IRF6, IRF9, IRS1, IRS4, ISCA2, ISCU,
ISG15, ISG20, ISG20L2, ISM2, ISOC2, ISY1, ISY1-RAB43, ISYNA1, ITCH, ITFG1, ITFG2, ITFG2-AS1, ITGA1, ITGA2B, ITGA5, ITGA6, ITGA7, ITGAD, ITGAE, ITGAEP1, ITGB1BP1, ITGB2, ITGB3BP, ITGB5, ITGB8,
ITGBL1, ITIH3, ITK, ITPA, ITPK1, ITPR1, ITPR3, ITPRID2, ITPRIP, ITSN1, IVD, IWS1, IZUMO4, JADE1, JADE2, JAK1, JAK2, JAK3, JAM3, JARID2, JAZF1, JHY, JKAMP, JMJD1C, JMJD8,
JOSD1, JPH4, JPT1, JPX, JRK, JRKL, JSRP1, JTB, KALRN, KANK4, KANSL1, KANSL1-AS1, KANSL2, KANTR, KARS1, KAT14, KAT5, KAT6B, KAT7, KAT8, KATNA1, KATNAL1, KATNAL2, KATNB1, KATNIP,
KAZALD1, KBTBD2, KBTBD4, KBTBD6-DT, KCNA1, KCNAB1, KCNAB2, KCNE3, KCNG1, KCNG2, KCNH2, KCNIP1, KCNIP1-OT1, KCNIP2, KCNIP3, KCNIP4, KCNJ1, KCNJ5-AS1, KCNK13, KCNK2, KCNMA1, KCNMB4, KCNN3, KCNN4, KCNQ2,
KCNQ5, KCNT2, KCTD10, KCTD11, KCTD17, KCTD19, KCTD2, KCTD21-AS1, KCTD3, KCTD5, KCTD7, KDELR2, KDF1, KDM2A, KDM2B, KDM3A, KDM4C, KDM4D, KDM5A, KDM5B, KDM5C, KDM7A, KDM8, KDR, KEAP1,
KF456478.1, KGD4, KHDC4, KHDRBS1, KHDRBS3, KHK, KHNYN, KIAA0040, KIAA0319, KIAA0319L, KIAA0586, KIAA0753, KIAA0930, KIAA1143, KIAA1191P2, KIAA1217, KIAA1328, KIAA1614-AS1, KIAA1755, KICS2, KIDINS220, KIF11, KIF12, KIF13A, KIF15,
KIF16B, KIF18B, KIF1A, KIF1B, KIF20A, KIF20B, KIF21A, KIF22, KIF26B, KIF3AP1, KIF5B, KIF6, KIFC1, KIFC3, KIR3DL3, KIRREL2, KIT, KLC1, KLC2, KLF2-DT, KLF5, KLF7, KLHDC2, KLHDC4, KLHL11,
KLHL12, KLHL2, KLHL20, KLHL21, KLHL27, KLHL3, KLHL35, KLHL36, KLHL42, KLHL6, KLK2, KLLN, KMT2A, KMT2B, KMT2D, KMT2E, KMT5B, KNCN, KNL1, KNOP1, KNSTRN, KNTC1, KPNA1, KPNA5, KPNA6,
KPTN, KRABD1, KRABD2, KRABD3, KRABD4, KRABD5, KRCC1, KREMEN1, KRIT1, KRR1, KRT10, KRT18, KRT18P41, KRT18P67, KRT19P3, KRT222, KRT23, KRT4, KRT74, KRT78, KRT8, KRT8P52, KRTAP10-10, KRTAP12-1, KRTAP19-3,
KRTAP9-3, KRTAP9-8, KSR1, KSR2, KTN1, KTN1-AS1, KXD1, KYAT1, L3HYPDH, L3MBTL1, L3MBTL3, L3MBTL4, LACTB2-AS1, LAD1, LAIR1, LAMA1, LAMA3, LAMA4, LAMB1, LAMB2, LAMB4, LAMC1, LAMP2, LAMTOR1, LAP3,
LARGE2, LARP1, LARP1B, LARP4B, LARP7, LARP7P1, LARS1, LARS2, LASP1, LATS1, LBH, LBX2, LCA5, LCAT, LCE1C, LCE2B, LCE3A, LCK, LCN2, LCN6, LCNL1, LCORL, LCP1, LDAF1, LDB2,
LDB3, LDC1P, LDHAL6A, LDHB, LDLRAD4, LEKR1, LEMD1, LEMD2, LEO1, LERFS, LETM2, LGALS13, LGALS14, LGALS8, LGALS8-AS1, LGALS9, LGI1, LGMN, LGR6, LGSN, LHFPL4, LHPP, LHX1, LHX1-DT, LHX5,
LIF, LIFR, LIG1, LIG3, LIG4, LILRA1, LILRA4, LILRB1, LILRB3, LILRB4, LIMD2, LIME1, LIN52, LIN54, LIN7C, LIN9, LINC-PINT, LINC00173, LINC00174, LINC00243, LINC00339, LINC00460, LINC00473, LINC00528, LINC00540,
LINC00550, LINC00560, LINC00602, LINC00605, LINC00632, LINC00662, LINC00665, LINC00667, LINC00841, LINC00851, LINC00853, LINC00877, LINC00898, LINC00901, LINC00926, LINC00933, LINC00941, LINC00964, LINC00974, LINC01011, LINC01013, LINC01020, LINC01089, LINC01091, LINC01098,
LINC01121, LINC01126, LINC01128, LINC01132, LINC01134, LINC01159, LINC01176, LINC01198, LINC01205, LINC01215, LINC01221, LINC01227, LINC01256, LINC01257, LINC01260, LINC01305, LINC01307, LINC01353, LINC01356, LINC01364, LINC01376, LINC01409, LINC01427, LINC01431, LINC01451,
LINC01470, LINC01474, LINC01497, LINC01499, LINC01537, LINC01538, LINC01550, LINC01558, LINC01569, LINC01572, LINC01623, LINC01629, LINC01630, LINC01635, LINC01638, LINC01647, LINC01679, LINC01697, LINC01730, LINC01770, LINC01779, LINC01844, LINC01845, LINC01852, LINC01859,
LINC01888, LINC01890, LINC01909, LINC01917, LINC01931, LINC01933, LINC01993, LINC02026, LINC02056, LINC02072, LINC02093, LINC02153, LINC02172, LINC02194, LINC02215, LINC02232, LINC02241, LINC02247, LINC02248, LINC02280, LINC02285, LINC02288, LINC02291, LINC02324, LINC02352,
LINC02366, LINC02377, LINC02434, LINC02470, LINC02492, LINC02511, LINC02524, LINC02541, LINC02545, LINC02547, LINC02550, LINC02577, LINC02611, LINC02614, LINC02643, LINC02653, LINC02704, LINC02709, LINC02723, LINC02724, LINC02730, LINC02741, LINC02752, LINC02762, LINC02764,
LINC02772, LINC02777, LINC02824, LINC02864, LINC02908, LINC02912, LINC02955, LINC02963, LINC02965, LINC02981, LINC02987, LINC03002, LINC03007, LINC03011, LINC03014, LINC03033, LINC03034, LINC03042, LINC03057, LINC03100, LINC03109, LINC03143, LINGO4, LIPC, LITAF,
LIX1L-AS1, LLPH-DT, LMAN1L, LMAN2, LMBR1, LMBRD2, LMCD1, LMF2, LMNA, LMNB2, LMTK2, LNC-LBCS, LNCATV, LNCMB2, LNCOG, LNPEP, LOC100129456, LOC100130331, LOC100130612, LOC100131496, LOC100287808, LOC100288073, LOC100289230, LOC100289518, LOC100294713,
LOC100419045, LOC100419046, LOC100419503, LOC100419641, LOC100420119, LOC100420127, LOC100420324, LOC100420385, LOC100420647, LOC100420803, LOC100420845, LOC100421173, LOC100421246, LOC100421468, LOC100421808, LOC100421985, LOC100422399, LOC100505942, LOC100506235, LOC100506405, LOC100507250, LOC100533643, LOC100533669, LOC100533679, LOC100533787,
LOC100652758, LOC100887072, LOC100996437, LOC100996660, LOC101927131, LOC101927141, LOC101927434, LOC101927495, LOC101927609, LOC101927687, LOC101927702, LOC101927879, LOC101928053, LOC101928682, LOC101928782, LOC101928797, LOC101928924, LOC101928994, LOC101929073, LOC101929130, LOC101929270, LOC101929305, LOC101929457, LOC101929488, LOC101929494,
LOC101929662, LOC102546299, LOC102723324, LOC102723566, LOC102723834, LOC102723838, LOC102723971, LOC105274304, LOC105369187, LOC105369885, LOC105369911, LOC105370532, LOC105370645, LOC105370654, LOC105370777, LOC105370792, LOC105370802, LOC105370921, LOC105371062, LOC105371083, LOC105371712, LOC105372058, LOC105372126, LOC105372480, LOC105372705,
LOC105372988, LOC105373757, LOC105374088, LOC105374524, LOC105374901, LOC105375070, LOC105375623, LOC105375638, LOC105375781, LOC105375851, LOC105375875, LOC105376805, LOC105377155, LOC105377205, LOC105377858, LOC105378482, LOC105379388, LOC107984948, LOC107985532, LOC110467522, LOC112267969, LOC112268270, LOC115308161, LOC122526780, LOC124900192,
LOC124900193, LOC124900221, LOC124900263, LOC124900275, LOC124900310, LOC124900333, LOC124900372, LOC124900380, LOC124900396, LOC124900399, LOC124900410, LOC124900449, LOC124900530, LOC124900638, LOC124900891, LOC124901355, LOC124901508, LOC124902453, LOC124902534, LOC124902542, LOC124902568, LOC124902629, LOC124902769, LOC124902803, LOC124902828,
LOC124902888, LOC124903101, LOC124903413, LOC124904048, LOC124904072, LOC124904695, LOC124904890, LOC124904917, LOC124905349, LOC124905716, LOC124906380, LOC124906551, LOC124906892, LOC127814295, LOC133332, LOC196469, LOC284788, LOC284798, LOC339685, LOC388282, LOC389199, LOC401957, LOC403312, LOC643381, LOC645482,
LOH12CR2, LONP2, LONRF1, LOX, LOXL3, LPAR1, LPAR2, LPCAT1, LPCAT3, LPCAT4, LPGAT1-AS1, LPIN1, LPIN2, LPIN3, LPP, LPXN, LRAT, LRBA, LRCH1, LRCH3, LRFN3, LRIT1, LRMDA, LRP10, LRP11,
LRP2, LRP2BP, LRR1, LRRC14, LRRC14B, LRRC20, LRRC23, LRRC24, LRRC27, LRRC36, LRRC37A5P, LRRC37B, LRRC4, LRRC41, LRRC43, LRRC47, LRRC49, LRRC52-AS1, LRRC58, LRRC71, LRRC8A, LRRC8B, LRRC8D, LRRCC1, LRRD1,
LRRIQ3, LRRK2, LRSAM1, LSAMP, LSM1, LSM12, LSM14A, LSM5, LSP1, LSS, LST1, LTA4H, LTAP1, LTB4R, LTBP1, LTBP3, LTBR, LTN1, LTO1, LTV1, LUC7L, LUC7L2, LUC7L3, LUCAT1, LUM,
LURAP1L, LUZP6, LY6G5B, LY6G6C, LYPD3, LYPD5, LYPLA1, LYPLA2, LYPLAL1, LYPLAL1-DT, LYSMD4, LYST, LYVE1, LZIC, LZTS3, M1AP, MACF1, MACO1, MACROH2A1, MACROH2A2, MAD1L1, MAD2L1BP, MADD, MAEA, MAF,
MAF1, MAFB, MAFF, MAFG, MAGI2, MAGI2-AS3, MAGIX, MAGOHB, MAHAC, MAIP1, MAJIN, MAL, MALAT1, MALRD1-AS1, MALT1, MAML1, MAML3, MAN1A1, MAN1A2, MAN1B1, MAN1C1, MAN2A2, MAN2C1, MANBA, MANF,
MAP1A, MAP1LC3B2, MAP2, MAP2K3, MAP2K5, MAP2K5-DT, MAP3K11, MAP3K12, MAP3K4, MAP3K7CL, MAP3K9, MAP3K9-DT, MAP4K1, MAP4K3, MAP4K4, MAP6D1, MAPDA, MAPK14, MAPK1IP1L, MAPK3, MAPK6, MAPK6-DT, MAPK7, MAPK8IP1, MAPK8IP3,
MAPKAPK2, MAPKAPK3, MAPKAPK5, MAPKAPK5-AS1, MAPKBP1, MAPRE1P3, MAPRE2, MARCHF10-AS1, MARCHF3, MARCHF6, MARCHF7, MARCO, MARF1, MARK1, MARK2P18, MARK3, MARS1, MARVELD1, MASP1, MAST1, MAST2, MAT2A, MAT2B, MATCAP1, MATCAP2,
MATN1, MATR3, MAU2, MAX, MAZ, MBD2, MBD3, MBD5, MBD6, MBIP, MBL1P, MBLAC2, MBNL1, MBOAT2, MBOAT7, MBP, MBTD1, MBTPS1, MC1R, MCAM, MCC, MCCC1, MCF2L, MCF2L2, MCFD2,
MCIDAS, MCM2, MCM3, MCM3AP, MCM3AP-AS1, MCM4, MCM5, MCM7, MCM9, MCPH1, MCRIP2, MCTS1, MDC1, MDGA1, MDH2, MDM4, MDN1, ME2, MEAF6, MEAF6P1, MEAK7, MECOM, MECP2, MECR, MED1,
MED13, MED13L, MED15, MED16, MED18, MED19, MED20, MED21, MED22, MED23, MED24, MED28, MED28-DT, MED29, MED7, MED9, MEF2A, MEF2C-AS2, MEF2D, MEG3, MEGF10, MEI1, MEIOC, MEIS1, MEIS1-AS2,
MEIS2, MELTF, MELTF-AS1, MEMO1, METAP1D, METAP2, Metazoa_SRP, METRNL, METTL1, METTL13, METTL16, METTL17, METTL21A, METTL25, METTL2A, METTL2B, METTL3, METTL6, METTL8, METTL9, MFAP3, MFF-DT, MFHAS1, MFN2, MFSD1,
MFSD11, MFSD2A, MFSD6, MFSD8, MGA, MGAT4A, MGAT4C, MGAT5, MGAT5B, MGC16275, MGLL, MGME1, MGRN1, MHENCR, MIA2, MIA2-AS1, MIA3, MIB1, MIB2, MICAL1, MICAL2, MICAL3, MICALL1, MICF, MICOS13,
MICU2, MIDN, MIEF1, MIER3, MIGA1, MIGA2, MIIP, MILIP, MINCR, MINDY1, MIOS, MIR1-1HG, MIR1205, MIR1226, MIR124-3, MIR1250, MIR125A, MIR128-2, MIR1289-2, MIR130AHG, MIR142HG, MIR148A, MIR151B, MIR152, MIR17HG,
MIR181B1, MIR191, MIR204, MIR22HG, MIR23A, MIR25, MIR27A, MIR27B, MIR297, MIR301B, MIR3121, MIR3124, MIR3125, MIR3129, MIR3135A, MIR3142HG, MIR3151, MIR3158-1, MIR3165, MIR3190, MIR342, MIR3529, MIR3613, MIR3621, MIR3661,
MIR3665, MIR3667, MIR3667HG, MIR3677, MIR3684, MIR378F, MIR3912, MIR3913-2, MIR3918, MIR3928, MIR3936HG, MIR4257, MIR4272, MIR4277, MIR4299, MIR4307HG, MIR4434, MIR4435-2HG, MIR4437, MIR4449, MIR4452, MIR4453HG, MIR4478, MIR4482, MIR4500HG,
MIR4515, MIR4519, MIR4522, MIR4530, MIR4636, MIR4638, MIR4645, MIR4733, MIR4733HG, MIR4736, MIR4748, MIR4762, MIR4765, MIR4789, MIR485, MIR5186, MIR5188, MIR518C, MIR5191, MIR5195, MIR5197, MIR548AW, MIR548F2, MIR548I1, MIR551B,
MIR556, MIR5588, MIR5680, MIR5681A, MIR5684, MIR5691, MIR5702, MIR5706, MIR584, MIR598, MIR6081, MIR6085, MIR6128, MIR615, MIR617, MIR6515, MIR661, MIR668, MIR6719, MIR6728, MIR6737, MIR6754, MIR6776, MIR6811, MIR6818,
MIR6832, MIR6835, MIR6846, MIR6865, MIR7106, MIR760, MIR762HG, MIR7845, MIR7848, MIR7977, MIR7978, MIR874, MIR9-1HG, MIR920, MIR933, MIR99B, MIRLET7A1, MIRLET7A1HG, MIRLET7E, MIRLET7F1, MIRLET7I, MISFA, MISP, MITD1, MKLN1,
MKLN1-AS, MKNK2, MKRN1, MKRN2, MKRN3, MKS1, MKX, MLF2, MLH1, MLH3, MLLT10, MLLT6, MLPH, MLST8, MLXIPL, MMACHC, MMADHC, MMD, MMP16, MMP19, MMP2, MMP23B, MMP24OS, MMRN1, MMS19,
MNT, MOB1B, MOB3A, MOB4, MOCS3, MOGAT1, MON1B, MON2, MORC2, MORF4L1, MORF4L1P4, MORF4L2, MORN1, MORN2, MORN4, MOV10, MOXD2P, MPC2, MPDU1, MPDU1-AS1, MPG, MPHOSPH10, MPHOSPH10P1, MPHOSPH6, MPHOSPH9,
MPI, MPND, MPP1, MPP3, MPPE1, MPRIP, MPST, MPV17, MPZL1, MPZL2, MR1, MRAP2, MRAS, MREG, MRFAP1L1, MRGBP, MRGPRG-AS1, MRLN, MRM1, MRM2, MRM3, MRO, MROH3P, MROH7, MRPL1,
MRPL11, MRPL12, MRPL16, MRPL17, MRPL20, MRPL20-AS1, MRPL22, MRPL24, MRPL27, MRPL3, MRPL30, MRPL32, MRPL34, MRPL35, MRPL36, MRPL37, MRPL4, MRPL40, MRPL42, MRPL44, MRPL46, MRPL47, MRPL48, MRPL49, MRPL51,
MRPL52, MRPL53, MRPL54, MRPL55, MRPL57, MRPL57P8, MRPL9, MRPS10, MRPS11, MRPS17, MRPS18B, MRPS22, MRPS23, MRPS25, MRPS27, MRPS28, MRPS30, MRPS30-DT, MRPS31P5, MRPS33, MRPS34, MRPS35, MRPS5, MRPS7, MRRF,
MRTFB, MRTO4, MS4A14, MS4A4E, MS4A7, MSANTD2, MSANTD2-AS1, MSANTD3, MSH5, MSH5-SAPCD1, MSI2, MSL1, MSL2, MSRA, MSRB3, MST1L, MSTO1, MT-ND5, MT-TH, MT-TL2, MT-TS2, MT1E, MT1H, MT1M, MT2A,
MTA2, MTA3, MTAP, MTCL1, MTCL2, MTCL3, MTCO1P20, MTCO1P53, MTCO2P20, MTCO2P24, MTCO2P8, MTCO3P12, MTCO3P2, MTCP1, MTERF3, MTERF4, MTF1, MTF2, MTFR1, MTFR1L, MTG2, MTHFD1, MTHFD1L, MTHFD2, MTHFD2L,
MTHFD2P7, MTHFR, MTHFS, MTIF2, MTMR1, MTMR10, MTMR12, MTMR14, MTMR2, MTMR3, MTMR4, MTMR7, MTNAP1, MTND2P11, MTND2P13, MTND5P11, MTND5P33, MTND6P4, MTO1, MTPAP, MTR, MTREX, MTRR, MTSS1, MTTP,
MTUS1, MTUS2, MTX1, MTX2, MUC1, MUC17, MUC20, MUS81, MUTYH, MVB12A, MVD, MVK, MVP, MX1, MX2, MXD1, MXD4, MXRA7, MYADM, MYB, MYBPC2, MYC, MYCBP, MYCBP2-AS1, MYCBPAP,
MYD88, MYDGF, MYEOV, MYH1, MYH10, MYH15, MYH16, MYH6, MYH9, MYH9-DT, MYL12A, MYL3, MYL6B, MYL9, MYLK, MYLK3, MYNN, MYO15A, MYO15B, MYO18A, MYO19, MYO1B, MYO1C, MYO1D, MYO1E,
MYO1F, MYO3A, MYO3B-AS1, MYO5C, MYO6, MYO7A, MYO9A, MYO9B, MYOM2, MYOM3, MYOT, MYRF, MYT1L, MZT1, MZT2A, MZT2B, N4BP1, N4BP2, N4BP2L2, NAA15, NAA25, NAA35, NAA38, NAA40, NAA50,
NAA50P2, NAA60, NAA80, NAALADL1, NAB2, NACA, NADK, NAE1, NANP, NANS, NAP1L4, NAPB, NAPEPLD, NAPG, NARF, NARF-AS2, NARS2, NASP, NAT10, NAT9, NAV2, NAXE, NBDY, NBEAL2, NBPF1,
NBPF12, NBPF21P, NBR2, NCALD, NCAPD2, NCAPD3, NCAPG2, NCAPH2, NCBP1, NCDN, NCEH1, NCK1, NCK1-DT, NCKIPSD, NCOA1, NCOA2, NCOA3, NCOA4, NCOA5, NCOA6, NCOA7, NCOR1, NCOR2, NCSTN, NDC80,
NDE1, NDFIP1, NDFIP2, NDFIP2-AS1, NDRG1, NDRG2, NDRG3, NDST3, NDUFA11, NDUFA12, NDUFA13, NDUFA2, NDUFA5, NDUFA6-DT, NDUFA7, NDUFA8P1, NDUFA9, NDUFAB1, NDUFAF3, NDUFAF6, NDUFAF7, NDUFB1, NDUFB11P1, NDUFB2, NDUFB2-AS1,
NDUFB3, NDUFB5, NDUFB9, NDUFC1, NDUFS1, NDUFS2, NDUFS3, NDUFS4, NDUFV2, NDUFV2-AS1, NDUFV3, NECAB1, NECAP1, NECAP2, NECTIN2P1, NECTIN3, NEDD1, NEDD4L, NEGR1, NEIL2, NEK10, NEK11, NEK4, NEK7, NEK8,
NELFA, NELFB, NELFCD, NELL1, NEMF, NEMP1, NEO1, NEPRO-AS1, NETO2, NEU4, NEURL1, NEURL2, NF1, NF2, NFASC, NFAT5, NFATC3, NFATC4, NFE2L1, NFE2L1-DT, NFE2L2, NFIB, NFIC, NFIX, NFKB2,
NFKBIB, NFKBID, NFS1, NFU1, NFX1, NFYA, NFYB, NFYC, NGDN, NGRN, NHEJ1, NHERF1, NHERF2, NHLRC1, NHLRC3, NHP2, NIBAN1, NID2, NIFK, NIM1K, NIN, NINL, NIP7, NIPAL1, NIPBL,
NIPSNAP2, NIPSNAP3A, NIT1, NIT2, NKAIN4, NKAP, NKAPD1, NKAPP1, NKILA, NKIRAS1, NKPD1, NKX2-1, NKX2-5, NKX2-6, NLGN1, NLRC5, NLRX1, NMB, NMD3, NME1, NME1-NME2, NME3, NME9, NMNAT1, NMNAT2,
NMRAL1, NMT1, NMT2, NNMT, NOB1, NOC2L, NOCT, NOL11, NOL3, NOL4L, NOL6, NOL9, NOLC1, NOM1, NOP16, NOP2, NOP53, NOP56, NOP58, NOSIP, NOSTRIN, NOTCH3, NOTUM, NPAS2, NPAS3,
NPC2, NPHP3, NPHP3-AS1, NPHP4, NPL, NPLOC4, NPM1, NPM1P48, NPPC, NPY2R, NQO2, NQO2-AS1, NR1H3, NR1I2, NR2C2, NR2F1-AS1, NR2F2, NR2F2-AS1, NR3C1, NR4A1, NR4A1AS, NR4A3, NRAD1, NRAV, NRBP1,
NRBP2, NRDC, NRF1, NRG1, NRIP3-DT, NRL, NRP1, NRP2, NRXN1, NSA2, NSD1, NSD3, NSF, NSFL1C, NSMAF, NSMCE1, NSMCE1-DT, NSUN2, NSUN3, NSUN4, NSUN6, NT5C, NT5C2, NT5C3A, NT5C3B,
NT5DC1, NT5M, NTF3, NTHL1, NTMT1, NTN3, NTN5, NTNG2, NTRAS, NTRK1, NTRK3, NTS, NUAK1, NUBP1, NUBPL, NUCB2, NUCKS1, NUDC, NUDCD1, NUDCD3, NUDT1, NUDT16, NUDT16-DT, NUDT18, NUDT21,
NUDT22, NUDT3, NUDT4, NUDT6, NUF2, NUFIP2, NUMA1, NUMBL, NUP107, NUP133, NUP160, NUP188, NUP205, NUP210L, NUP214, NUP35, NUP37, NUP42, NUP50, NUP50-DT, NUP50P4, NUP54, NUP58, NUP85, NUP88,
NUP98, NUSAP1, NUTF2, NXN, NXPH2, NXT1, OARD1, OAS1, OAS3, OASL, OASL2P, OAZ1, OAZ3, ODAD3, ODAD4, ODR4, OGFOD1, OGFOD2, OGG1, OGT, OIP5, OIP5-AS1, OLA1, OLFM2, OLMALINC,
OPA1, OPALIN, OPRD1, OPTC, OR10H1, OR13C7, OR1AB1P, OR1E3, OR1H1P, OR1L6, OR2F2, OR2Z1, OR4A15, OR4A18P, OR4D2, OR4D5, OR4X7P, OR51C1, OR51F1, OR6Y1, OR7E18P, OR9G1, ORC1, ORC2, ORC3,
ORC5, ORC6, ORMDL1, ORMDL2, ORMDL3, OS9, OSBP2, OSBPL1A, OSBPL3, OSBPL5, OSBPL6, OSBPL8, OSBPL9, OSGEP, OSGIN2, OSMR, OSR2, OTUB1, OTUD3, OTUD4, OTUD7B, OTULIN, OTX2-AS1, OVOL1, OXA1L,
OXA1L-DT, OXNAD1, OXSR1, OXTR, P2RX1, P2RX4, P2RY6, P3H3, P3H4, P4HA3-AS1, P4HB, PA2G4, PAAF1, PABPC1, PABPC4, PABPN1, PACC1, PACRG, PACRG-AS3, PACS1, PACS2, PACSIN2, PACSIN3, PAF1, PAFAH1B1,
PAFAH1B2, PAFAH1B3, PAFAH2, PAGE2, PAGR1, PAIP1, PAK1, PAK6-AS1, PALD1, PAM, PAN2, PANK1, PANK1-AS1, PANK2, PANK3, PAOX, PAPOLA, PAPSS1, PAQR3, PAQR4, PAQR8, PARD6A, PARK7, PARN, PARP11,
PARP12, PARP2, PARP3, PARP6, PART1, PARVA, PARVB, PASK, PATL2, PATZ1, PAWR, PAWRP1, PAX8, PAX8-AS1, PAX9, PAXBP1, PAXIP1, PBK, PBRM1, PC, PCBD2, PCBP1, PCBP1-AS1, PCBP2, PCBP3,
PCCB, PCDH18, PCDH9, PCDHA12, PCDHB13, PCDHB3, PCDHB5, PCDHB7, PCDHGB4, PCDHGB9P, PCED1A, PCED1B, PCGF1, PCGF2, PCGF3-AS1, PCGF5, PCIF1, PCK2, PCLAF, PCMTD1, PCMTD2, PCNA, PCNP, PCNT, PCNX2,
PCNX3, PCNX4, PCNX4-DT, PCOLCE2, PCSK4, PCSK7, PCSK9, PCTP, PCYOX1L, PCYT1A, PDCD1, PDCD11, PDCD2, PDCD5, PDCD6, PDCD7, PDCL, PDE11A, PDE11A-AS1, PDE1B, PDE2A, PDE3A, PDE4B, PDE4D, PDE4D-AS1,
PDE5A, PDE6B, PDE6D, PDE7B, PDE7B-AS1, PDE8A, PDGFD, PDHB, PDIA5, PDILT, PDK1, PDLIM2, PDLIM4, PDLIM7, PDS5A, PDS5B, PDSS1, PDSS2, PDXDC1, PDZD2, PDZD4, PDZD8, PDZRN3, PEAK1, PECR,
PEG13, PELATON, PELO, PELO-AS1, PELP1, PENK, PEPD, PER1, PET100, PET117, PEX1, PEX10, PEX11B, PEX12, PEX13, PEX14, PEX16, PEX19, PEX26, PEX3, PEX5, PFDN4, PFKFB3, PFKFB3-AS1, PFKFB4,
PFKM, PFN1, PFN2, PFN4, PGAM1, PGAP2, PGBD4, PGD, PGK1, PGK1P2, PGLS-DT, PGM2, PGM3, PGP, PGS1, PHACTR2, PHACTR3, PHACTR3-AS1, PHAF1, PHAX, PHB1, PHB1P17, PHB2, PHC2, PHC3,
PHEX-AS1, PHF10, PHF11, PHF12, PHF19, PHF21A, PHF21B, PHF23, PHF24, PHF3, PHF5A, PHF8, PHIP, PHKB, PHLDA1, PHLDB1, PHLDB2, PHLPP1, PHLPP2, PHPT1, PHYHIPL, PHYKPL, PI16, PI4KA, PI4KB,
PIAS1, PIBF1, PICK1, PIDD1, PIF1, PIGB, PIGBOS1, PIGC, PIGH, PIGL, PIGN, PIGO, PIGO-AS1, PIGP, PIGQ, PIGS, PIGT, PIGU, PIGV, PIGW, PIGX, PIGZ, PIH1D1, PIH1D2, PIK3C2A,
PIK3C2B, PIK3C3, PIK3CA, PIK3R1, PIK3R2, PIK3R3, PIK3R5, PIK3R5-DT, PIKFYVE, PIMREG, PIN1-DT, PIP4K2B, PIP4P1, PIP5K1A, PIPOX, PISD, PITPNC1, PITPNM1, PITPNM2, PITPNM2-AS1, PITPNM3, PIWIL1, PIWIL4, PJA2, PKD1L1,
PKD2, PKD2L2, PKIG, PKM, PKMYT1, PKNOX1, PKP4, PLA2G2E, PLA2G4C, PLA2G4D, PLA2G6, PLA2G7, PLAC8, PLAC9, PLAGL1, PLAT, PLBD1, PLCB2, PLCD1, PLCD4, PLCH2, PLCXD2, PLD1, PLEC, PLEKHA2,
PLEKHA7, PLEKHA8, PLEKHB1, PLEKHB2, PLEKHG4, PLEKHG5, PLEKHH1, PLEKHM1, PLEKHM1P1, PLEKHM3, PLEKHO1, PLEKHS1, PLGRKT, PLIN2, PLK2, PLK3, PLK4, PLOD1, PLOD3, PLPBP, PLPP1, PLPP2, PLPPR2, PLSCR1, PLSCR2,
PLXDC1, PLXNA3, PLXNC1-AS1, PLXND1, PM20D2, PMAIP1, PMEPA1, PMPCA, PMPCB, PMS1, PMS2, PMVK, PNISR, PNKD, PNKP, PNLDC1, PNLIPRP2, PNMA8A, PNN, PNO1, PNP, PNPLA2, PNPLA3, PNPLA7, PNPLA8,
PNPT1, PNRC1, PNRC2, POC1B-GALNT4, POFUT4, POGK, POGLUT1, POGLUT2, POGZ, POLA2, POLDIP2, POLDIP3, POLE, POLE2, POLE3, POLG2, POLI, POLM, POLR1A, POLR1H, POLR1HASP, POLR2B, POLR2C, POLR2D, POLR2F,
POLR2M, POLR3A, POLR3B, POLR3C, POLR3G, POLR3GL, POLR3H, POLRMT, POM121C, POMT2, PON1, PON3, POP4, POP5, POU2AF1, POU2F1, POU2F2, POU2F3, POU4F1, PPARD, PPAT, PPCDC, PPCS, PPEF2, PPFIA2,
PPFIA4, PPFIBP1, PPFIBP2, PPHLN1, PPIA, PPIAP64, PPIAP83, PPIC, PPIF, PPIL3, PPIP5K2, PPM1A, PPM1D, PPM1F, PPM1G, PPM1K, PPM1K-DT, PPM1L, PPM1M, PPME1, PPOX, PPP1CC, PPP1R10, PPP1R11, PPP1R12A,
PPP1R12A-AS1, PPP1R12B, PPP1R13L, PPP1R14B, PPP1R14B-AS1, PPP1R14C, PPP1R15B, PPP1R18, PPP1R2, PPP1R21, PPP1R37, PPP1R3D, PPP1R3E, PPP1R3F, PPP1R7, PPP1R8, PPP1R9B, PPP2CA, PPP2R1A, PPP2R1B, PPP2R2B, PPP2R3B, PPP2R3C, PPP2R5A, PPP2R5B,
PPP2R5C, PPP2R5D, PPP2R5E, PPP3CA, PPP3CA-DT, PPP3CB, PPP3CB-AS1, PPP3R1, PPP4R1, PPP4R3B, PPP4R3B-DT, PPP5D1P, PPP6R3, PPRC1, PPT1, PPWD1, PQBP1, PRANCR, PRB2, PRC1, PRCC, PRCD, PRDM10, PRDM10-DT, PRDM11,
PRDM15, PRDM2, PRDM8, PRDX1, PRDX5, PRDX6, PRELID1, PRELID2, PREPL, PRH1, PRH1-PRR4, PRICKLE2, PRICKLE3, PRIM1, PRIMPOL, PRKAA1, PRKAB2, PRKACA, PRKACB, PRKAR1A, PRKAR1B, PRKAR1B-AS1, PRKAR2A, PRKAR2B, PRKCB,
PRKCE, PRKCG, PRKCH, PRKCH-AS2, PRKCQ-AS1, PRKCSH, PRKCZ, PRKCZ-AS1, PRKD3, PRKDC, PRKN, PRKY, PRM3, PRMT1, PRMT5, PRMT5-DT, PRMT7, PRND, PROC, PROCR, PRORP, PROSER1, PROSER2-AS1, PRP4K, PRPF31,
PRPF38A, PRPF38B, PRPF40B, PRPF6, PRPH, PRPS1, PRPSAP1, PRPSAP2, PRR11, PRR13, PRR14, PRR15, PRR19, PRR4, PRR5L, PRR7, PRRC2A, PRRC2B, PRRC2C, PRRT2, PRRT3, PRRX1, PRSS12, PRSS16, PRSS29P,
PRSS36, PRSS3P4, PRXL2A, PSCA, PSD, PSEN2, PSENEN, PSG1, PSG11, PSIP1, PSMA1, PSMA2, PSMA3-AS1, PSMA4, PSMA5, PSMA7, PSMB1, PSMB10, PSMB3, PSMB4, PSMB5, PSMB6, PSMB7, PSMC2, PSMC3,
PSMC4, PSMC5, PSMC6, PSMD11, PSMD12, PSMD14, PSMD14-DT, PSMD5, PSMD6-AS1, PSMD8, PSME1, PSME2, PSME3IP1, PSME4, PSMF1, PSMG3, PSPC1, PSPH, PSPHP1, PSRC1, PSTPIP1, PTBP1, PTBP3, PTCD2, PTCD3
